Organism: Drosophila melanogaster
Source: Gene Ontology annotations
Aspect: biological process
Evidence codes: IBA biological aspect of ancestor; IEA electronic annotation; ISS sequence or structural similarity

Genes annotated directly (2):
- CG3337 (uncharacterized protein): involved in, IBA; IEA
- CG11035 (uncharacterized protein): involved in, ISS

GO term: regulation of mitochondrial ATP synthesis coupled proton transport
Any process that modulates the frequency, rate or extent of mitochondrial ATP synthesis coupled proton transport.
Identifier: GO:1905706
Parent terms: is a regulation of ATP biosynthetic process
Regulates: regulates proton motive force-driven mitochondrial ATP synthesis
